glucagon signaling pathway
Rattus norvegicus, Rat Genome Database Pathway Ontology annotations

Glucagon signaling responds to low levels of circulating glucose to stimulate its release. The action of glucagon signaling is counter-regulatory to the action of insulin and it plays an essential role in glucose homeostasis.

Identifier: PW:0000676
Parent terms: is a peptide and protein hormone signaling pathway; part of glucose homeostasis pathway
Evidence codes: IDA direct assay; IMP mutant phenotype; ISO sequence orthology

Genes annotated directly (5):
- Adcy5 (adenylate cyclase 5): IDA PMID:10894801; IDA PMID:17010343
- Adcy6 (adenylate cyclase 6): IDA PMID:10894801; IDA PMID:17010343
- Gcg (glucagon): ISO PMID:16929363
- Gcgr (glucagon receptor): IDA PMID:17010343; IMP PMID:15687107
- Gnas (GNAS complex locus): IDA PMID:17010343; IMP PMID:15687107
